Curated Gene Ontology annotations of one organism
Evidence codes: ISS sequence or structural similarity

host cell Golgi apparatus (cellular component, GO:0044177)
- Q86925 (Structural polyprotein): located in, ISS

host cell cytoplasm (cellular component, GO:0030430)
- Q86924 (Polyprotein P1234): located in, ISS
- Q86925: located in, ISS

host cell cytoplasmic vesicle membrane (cellular component, GO:0044162)
- Q86924: located in, ISS

host cell endoplasmic reticulum (cellular component, GO:0044165)
- Q86925: located in, ISS

host cell nucleus (cellular component, GO:0042025)
- Q86924: located in, ISS
- Q86925: located in, ISS

host cell plasma membrane (cellular component, GO:0020002)
- Q86924: located in, ISS
- Q86925: located in, ISS

virion membrane (cellular component, GO:0055036)
- Q86925: located in, ISS

symbiont-mediated suppression of host toll-like receptor signaling pathway (biological process, GO:0039722)
- Q86925: involved in, ISS

ATP hydrolysis activity (molecular function, GO:0016887)
- Q86924: enables, ISS

mRNA 5'-triphosphate monophosphatase activity (molecular function, GO:0140818)
- Q86924: enables, ISS

poly(A) RNA polymerase activity (molecular function, GO:1990817)
- Q86924: enables, ISS

ribonucleoside triphosphate phosphatase activity (molecular function, GO:0017111)
- Q86924: enables, ISS

Organism: Aura virus
